Organism: Gallus gallus
Source: Gene Ontology annotations
Aspect: biological process
Evidence codes: IEA electronic annotation

Genes annotated directly (1):
- NFKBIZ (NFKB inhibitor zeta): involved in, IEA

Further genes annotated to more specific terms (2):
FOLR3, FOLR1

GO term: response to folic acid
Any process that results in a change in state or activity of a cell or an organism (in terms of movement, secretion, enzyme production, gene expression, etc.) as a result of a folic acid stimulus.
Identifier: GO:0051593
Synonyms: cellular response to folate; cellular response to vitamin B9
Parent terms: is a response to vitamin; is a response to nitrogen compound; is a response to oxygen-containing compound
Child terms with annotated genes: cellular response to folic acid (2)
